Transcription factor: dwg (deformed wings)
Species: Drosophila melanogaster
Database: TransmiR v3, ChIP-seq

Level 1: binding at a predicted promoter (8):
dme-mir-4957, dme-mir-10404, dme-mir-995, dme-mir-1012, dme-mir-2500, dme-mir-4984, dme-mir-305, dme-mir-275
